Organism: Gallus gallus
Source: Gene Ontology annotations
Aspect: molecular function
Evidence codes: IEA electronic annotation

Genes annotated directly (1):
- IL6ST (interleukin 6 signal transducer): enables, IEA

GO term: interleukin-27 receptor activity
Combining with interleukin-27 and transmitting the signal from one side of the membrane to the other to initiate a change in cell activity.
Identifier: GO:0045509
Synonyms: IL-27 receptor activity; IL-27R
Parent terms: is a interleukin-17 receptor activity
